GO term: lipoyl(octanoyl) transferase activity
Species: Gallus gallus
Database: Gene Ontology annotations
Description: Catalysis of the reaction: L-lysyl-[protein] + octanoyl-[ACP] = H+ + holo-[ACP] + N6-octanoyl-L-lysyl-[protein].
Identifier: GO:0033819
Synonyms: lipoate/octanoate transferase activity; lipoyl (octanoyl)-acyl carrier protein:protein transferase activity; lipoyl (octanoyl)-acyl-carrier-protein-protein N-lipoyltransferase activity; octanoyl-acyl carrier protein-protein N-octanoyltransferase activity; octanoyl-acyl-carrier-protein-protein N-octanoyltransferase activity; octanoyl-acyl-carrier-protein:protein N-octanoyltransferase activity
Parent terms: is a acyltransferase activity, transferring groups other than amino-acyl groups; is a catalytic activity, acting on a protein
Aspect: molecular function
Evidence codes: IBA biological aspect of ancestor; IEA electronic annotation

Genes annotated directly (1):
- LIPT2 (lipoyl(octanoyl) transferase 2 (putative)): enables, IEA; IBA
